Organism: Drosophila melanogaster
Source: Alliance of Genome Resources curated wild-type expression

Genes expressed here (62):
- ab (abrupt): (embryonic stage 11, RNA in situ); (embryonic stage 12, RNA in situ)
- ase (asense): (embryonic stage 10, RNA in situ); (embryonic stage 9, RNA in situ); 2 more
- beat-IIa (beaten path IIa): (embryonic stage 11, RNA in situ); (embryonic stage 12, RNA in situ)
- bib (big brain): (embryonic stage 12, RNA in situ); (embryonic stage 11, RNA in situ)
- bora (aurora borealis): (embryonic stage 12, RNA in situ); (embryonic stage 11, RNA in situ)
- btsz (bitesize): (embryonic stage 11, RNA in situ); (embryonic stage 12, RNA in situ)
- CG10479 (uncharacterized protein): (embryonic stage 11, RNA in situ); (embryonic stage 12, RNA in situ)
- CG11696 (uncharacterized protein): (embryonic stage 12, RNA in situ); (embryonic stage 11, RNA in situ)
- CG32269 (uncharacterized protein): (embryonic stage 11, RNA in situ); (embryonic stage 12, RNA in situ)
- CG32270 (uncharacterized protein): (embryonic stage 11, RNA in situ); (embryonic stage 12, RNA in situ)
- CG4476 (uncharacterized protein): (embryonic stage 11, RNA in situ); (embryonic stage 12, RNA in situ)
- CG4914 (uncharacterized protein): (embryonic stage 12, RNA in situ); (embryonic stage 11, RNA in situ)
- CG8654 (uncharacterized protein): (embryonic stage 12, RNA in situ); (embryonic stage 11, RNA in situ)
- Cph (Chronophage): (embryonic stage 11, RNA in situ); (embryonic stage 12, RNA in situ)
- dmrt99B (doublesex-Mab related 99B): (embryonic stage 12, RNA in situ); (embryonic stage 11, RNA in situ)
- Dr (Drop): (embryonic stage 11, RNA in situ); (embryonic stage 12, RNA in situ)
- drl (derailed): (embryonic stage 11, RNA in situ); (embryonic stage 12, RNA in situ)
- dysf (dysfusion): (embryonic stage 11, RNA in situ) PMID:11404084
- E(spl)m4-BFM (Enhancer of split m4, Bearded family member): (embryonic stage 14, RNA in situ) PMID:16453817; (embryonic stage 11, RNA in situ) PMID:16453817; 2 more
- E(spl)m5-HLH (Enhancer of split m5, helix-loop-helix): (embryonic stage 13, RNA in situ) PMID:16453817; (embryonic stage 12, RNA in situ) PMID:16453817; 2 more
- E(spl)m7-HLH (Enhancer of split m7, helix-loop-helix): (embryonic stage 11, RNA in situ) PMID:16453817; (embryonic stage 12, RNA in situ) PMID:16453817; 2 more
- E(spl)m8-HLH (Enhancer of split m8, helix-loop-helix): (embryonic stage 14, RNA in situ) PMID:16453817; (embryonic stage 9, RNA in situ); 6 more
- E(spl)mdelta-HLH (Enhancer of split mdelta, helix-loop-helix): (embryonic stage 12, RNA in situ); (embryonic stage 11, RNA in situ); 2 more
- E(spl)mgamma-HLH (Enhancer of split mgamma, helix-loop-helix): (embryonic stage 12, RNA in situ); (embryonic stage 11, RNA in situ)
- Egfr (Epidermal growth factor receptor): (embryonic stage 12, RNA in situ); (embryonic stage 11, RNA in situ)
- eya (eyes absent): (embryonic stage 11, RNA in situ); (embryonic stage 12, RNA in situ)
- Fer1 (48 related 1): (embryonic stage 12, RNA in situ); (embryonic stage 11, RNA in situ)
- fkh (fork head): (embryonic stage 12, RNA in situ); (embryonic stage 11, RNA in situ)
- Fmo-2 (Flavin-containing monooxygenase 2): (embryonic stage 12, RNA in situ); (embryonic stage 11, RNA in situ)
- gcl (germ cell-less): (embryonic stage 11, RNA in situ); (embryonic stage 12, RNA in situ)
- Gsc (Goosecoid): (embryonic stage 11, RNA in situ); (embryonic stage 10, RNA in situ); 2 more
- kn (knot): (embryonic stage 11, RNA in situ); (embryonic stage 12, RNA in situ)
- kon (kon-tiki): (embryonic stage 11, RNA in situ); (embryonic stage 12, RNA in situ)
- Kr (Kruppel): (embryonic stage 9, RNA in situ); (embryonic stage 11, RNA in situ); 2 more
- l(1)sc (lethal of scute): (embryonic stage 11, RNA in situ); (embryonic stage 12, RNA in situ)
- lin-28 (lin-28): (embryonic stage 12, RNA in situ); (embryonic stage 11, RNA in situ)
- Lint-O (L(3)mbt interactor in ovarian somatic cells): (embryonic stage 11, RNA in situ); (embryonic stage 10, RNA in situ); 2 more
- mib2 (mind bomb 2): (embryonic stage 12, RNA in situ); (embryonic stage 11, RNA in situ)
- neo (neyo): (embryonic stage 11, RNA in situ); (embryonic stage 12, RNA in situ)
- neur (neuralized): (embryonic stage 11, RNA in situ); (embryonic stage 12, RNA in situ)
- nuf (nuclear fallout): (embryonic stage 12, RNA in situ); (embryonic stage 11, RNA in situ)
- Ocho (ocho): (embryonic stage 12, RNA in situ); (embryonic stage 11, RNA in situ)
- phu (phurba tashi): (embryonic stage 11, RNA in situ); (embryonic stage 12, RNA in situ)
- phyl (phyllopod): (embryonic stage 12, RNA in situ); (embryonic stage 11, RNA in situ)
- Prdm13 (PR/SET domain 13): (embryonic stage 11, RNA in situ); (embryonic stage 12, RNA in situ)
- pxb (pxb): (embryonic stage 12, RNA in situ); (embryonic stage 11, RNA in situ)
- rau (rau): (embryonic stage 12, RNA in situ); (embryonic stage 11, RNA in situ)
- Ret (Ret oncogene): (embryonic stage 12, RNA in situ) PMID:11158593
- retn (retained): (embryonic stage 12, RNA in situ); (embryonic stage 11, RNA in situ)
- sc (scute): (embryonic stage 11, RNA in situ); (embryonic stage 12, RNA in situ)
- Sdc (Syndecan): (embryonic stage 11, RNA in situ); (embryonic stage 12, RNA in situ)
- shg (shotgun): (embryonic stage 11, RNA in situ); (embryonic stage 12, RNA in situ)
- sick (sickie): (embryonic stage 12, RNA in situ); (embryonic stage 11, RNA in situ)
- so (sine oculis): (embryonic stage 11, RNA in situ); (embryonic stage 12, RNA in situ)
- tal-1A (tarsal-less 1A): (embryonic stage 11, RNA in situ); (embryonic stage 12, RNA in situ)
- tal-2A (tarsal-less 2A): (embryonic stage 11, RNA in situ); (embryonic stage 12, RNA in situ)
- tal-3A (tarsal-less 3A): (embryonic stage 11, RNA in situ); (embryonic stage 12, RNA in situ)
- tal-AA (tarsal-less AA): (embryonic stage 12, RNA in situ); (embryonic stage 11, RNA in situ)
- Traf4 (TNF-receptor-associated factor 4): (embryonic stage 12, RNA in situ); (embryonic stage 11, RNA in situ)
- trbl (tribbles): (embryonic stage 11, RNA in situ); (embryonic stage 12, RNA in situ)
- tup (tailup): (embryonic stage 12, RNA in situ); (embryonic stage 11, RNA in situ)
- wg (wingless): (embryonic stage 10, immunohistochemistry) PMID:11269504

Structure: stomatogastric nervous system primordium
A(n) primordium that develops into some proventricular ganglion primordium and some frontal ganglion primordium and some hypocerebral/paraesophageal ganglion primordium. It develops from some stomatogastric nervous system anlage.
Identifier: FBbt:00005536
Parent terms: is a developing embryonic structure; is a primordium; is a anterior ectoderm derivative; part of early stomodeal invagination
